Organism: Candida tropicalis MYA-3404
Source: Gene Ontology annotations
Aspect: biological process
Evidence codes: IEA electronic annotation

Genes annotated directly (2):
- CTRG_04450: acts upstream of or within, IEA
- CTRG_04449: acts upstream of or within, IEA

GO term: arginyl-tRNA aminoacylation
The process of coupling arginine to arginyl-tRNA, catalyzed by arginyl-tRNA synthetase. The arginyl-tRNA synthetase is a class-I synthetase. The activated amino acid is transferred to the 2'-OH group of an alanine accetping tRNA. The 2'-O-aminoacyl-tRNA will ultimately migrate to the 3' position via transesterification.
Identifier: GO:0006420
Parent terms: is a tRNA aminoacylation for protein translation
